Microphthalmia syndromic 7
Homo sapiens, Enrichr library Rare Diseases GeneRIF ARCHS4 Predictions

Set type: genes associated with a disease
Resource: https://www.ncbi.nlm.nih.gov/gene/about-generif

Genes (200):
ZMYND19, MRPS34, CCT5, TRIM28, DDT, E2F1, HOXC4, AHCY, NAXE, MAZ, GPS1, DHX37, RPL8, TIMM17B, MRPL12, SLC25A11, NTMT1, NDUFS8, SF3B4, CCT3, PRCC, TTL, PRPF19, PSMC3, AURKAIP1,
PRDX4, MTX1, POLD2, RPL27, IPO4, BABAM1, SNRPA, RP6-24A23.6, FOXC1, U2AF2, PRMT1, HSD17B10, CDC20, ICMT, TMEM201, CDC25A, PHB2, SSRP1, CDC34, PPAN, NME2, TCOF1, GEMIN4, CCDC86, MCM7,
WDR18, ARK2C, SMARCA4, EIF5A, MRPS15, EIF4EBP1, PRPS1, MYBL2, STRA13, ISL2, MDC1, SMARCB1, STUB1, PKN3, UBE2M, POP7, RUVBL2, ALYREF, FBL, SPINDOC, NDUFB10, CNOT3, C1QBP, CDT1, PPP5C,
PRELID1, FKBP4, PDHA1, MRPS24, MZT2B, SMARCD1, ZNF768, UBA1, RPL18, NELFB, NDUFAB1, ADISSP, VARS1, NUDC, MAD2L2, HNRNPAB, CHERP, CDKN2A, RPS15, RPS10, HCFC1, EDF1, PGAM1, SENP3, MRPL37,
TICRR, FIS1, TOMM40, SLC39A1, PSMA7, SRM, ISOC2, MRPS2, SSNA1, POLD1, LMNB1, H2AX, STRN4, GADD45GIP1, NPM3, AKT1S1, DNPH1, TIMM13, FEM1A, RP11-329N22.2, SNRPB, MIF, NCLN, NDUFS6, PHB1,
SIGMAR1, ARHGEF10, EMC6, ZNF598, PPIA, ATAD3A, DHX34, CDK16, UQCRFS1, SRRT, FAM50A, NME4, DDX54, BSG, TRIP6, REXO4, MYBBP1A, YBX1, HOXD11, EIF3G, PKMYT1, MRPL28, SALL4, WDR5, TEAD4,
ZNF703, LSM4, COG8, CHCHD2, WDR77, PSMD3, PA2G4, AP2S1, CHCHD10, MDH2, COX5A, TRAP1, PPP1R14B, NT5DC2, MRPL41, EIF3K, UBE2S, PES1, PARP1, ADRM1, UQCRH, RNF40, PPIF, NOC2L, HOXD13,
RANBP1, RNASEH2A, MCM2, DCAF15, TUFM, TMEM161A, PTBP1, IMPDH1, CCDC124, SIVA1, APRT, CYC1, PSMD8, TUBG1, KHSRP, ILF3, CFAP251, CCT4, CCT7, RPS5, POLR2E, RAC3, RBM42, PPP4C, DCXR
